Transcription factor: SP5 (Sp5 transcription factor)
Species: Homo sapiens
Database: ChEA3 tissue library, lymphatic
Content: genes co-expressed with the factor in samples of this tissue

Co-expressed genes (300):
TMEM176A, HPD, TGM3, HSD3B7, SLC67A1-AS, GREM2, AKR1C1, C4A, CDIPT, FNDC4, LBP, C4B, HSPB6, VTN, APOC1, CCDC177, CTD-2139B15.1, TGFBR3L, DNER, SLC28A1, CYP4F12, MGST1, RTKN, APOB, TMEM278,
ASL, DEFB1, STARD10, PLA2G2A, GPT, SDC1, MSRB1, ACMSD, PCSK1, SDS, CPLX2, APCS, CREB3L3, ERICH5, CHRD, HNF1A, SLC5A6, CA12, SLC16A14, SALL1, CPN1, METRN, PAEP, CFI, RHOD,
SERPING1, RPRML, VWA1, SYPL2, TMEM205, FOXS1, RAP2CP1, APOE, SDSL, RP11-959F10.6, MST1, CDHR5, TPSP2, ASPG, CAMSAP3, FAM20C, SPR, RIDA, ITIH4, GC, INHBE, APOC2, ZNF511-PRAP1, TMT1B, FOXA2,
PC, PCK1, AKR1C3, CYP2C18, HGD, GJB1, CGREF1, SLC27A2, AKR1C2, C2orf72, SLC22A12, ABCC6, PLA2G12B, ITIH3, CPN2, FBXO17, CTB-96E2.2, TMEM151A, ACNATP, CDO1, CES1, KRTAP5-6, GOLT1A, C5, SHROOM1,
CPS1, RIPPLY1, CCND2P1, PROC, GCNT1P4, NNMT, GCKR, SCARB1, POR, PDE1C, ALDH8A1, KHK, NGEF, LYPD1, AGXT, SDCBP2, ECHDC2, FGB, HSD17B6, ANGPTL4, PRKACA, APOA2, ABCG8, FGA, C4BPA,
RP11-736N17.9, ABCC6P1, DECR2, APOC4-APOC2, ABCC2, LCN1, RAMP1, SERPINA3, CYP4F2, SEPHS2, SERPINA6, MBL2, LRG1, GCGR, EFNA2, OR10J6P, GRIA3, ITIH2, SERPINA10, RDH12, C1S, RP11-350E12.4, ASPHD1, SMPX, HKDC1,
CFB, FA2H, TMEM9, NUCB1, SLCO1B1, ECI1, HP, SERPINA1, SEZ6L2, SLC13A5, SLC2A9, MUC13, PAH, BX842568.1, C8B, PALM3, GPX2, AC007325.2, HPX, RPSAP70, REEP6, RILP, ASS1, SLC13A3, TCEA3,
CYP4F3, CIMIP2C, SLC33A2, NOX1, ADAMTS10, ABCC6P2, GOT1, HOGA1, MAT1A, NAPRT, C4BPB, UGT2B4, DUSP9, NR1H4, MST1L, LIPC, MMP15, BHMT2, TRIM55, VASN, PRAP1, EPS8L2, ACY1, SLC22A11, CD99L2,
CISD3, TESC, ADSS1, FGG, APOC4, TAT, CLRN3, RBP1, ALDH4A1, SLC43A1, SLC47A1P1, WDR13, PEPD, CTH, DYDC2, NOL3, SLC22A17, C8G, CYP4F11, AGT, TRMT112P4, CYP2E1, CDHR2, HAO1, SERINC2,
RP11-740C1.2, LRP3, PGLYRP2, C8A, PGRMC1, HPN, ISOC2, RP5-966M1.6, SLC25A42, DUSP23, ADH6, ADH1B, SLC2A10, SLC67A1, IL1RAPL2, LEFTY1, POLR2C, MFSD2A, DOK4, HABP2, PCBD1, MASP2, TMEM163, SPTSSA, RETSAT,
BAAT, LDHD, OLFM2, CLDN2, SLC20A2, EFNA1, ECHS1, QPRT, ARHGEF10L, CTD-2005D20.1, PHPT1, C6, F5, RNF208, PGBD5, ABCG5, KLHDC7A, PLIN5, MLF2, NRBP2, SDC2, ARG1, PNKD, SLC25A15, ANGPTL3,
DCDC2, GLS2, C9, RDH5, FAM174C, WNT4, CHCHD10, FGFR4, CA5A, DHODH, TAFA5, MROH6, AMN, AMBP, CYP4F24P, SERPINF2, FN3K, CEBPA, CFHR1, DNAJC22, HYAL1, PPARGC1A, FMO3, TST, TPBGL
